# Nuclear factors of activated T-cells (NFAT)

Organism: Homo sapiens
Source: HGNC gene groups

Nuclear factor of activated T-cells ( NFAT ) is a general name applied to a family of transcription factors shown to be important in immune response. One or more members of the NFAT family is expressed in most cells of the immune system. NFAT is also involved in the development of cardiac, skeletal muscle, and nervous systems.  The NFAT transcription factor family consists of five members NFATc1, NFATc2, NFATc3, NFATc4, and NFAT5. NFATc1 through NFATc4 are regulated by calcium signaling. References: PMID:17166937.

Members (5):
NFATC1, NFATC4, NFATC2, NFATC3, NFAT5

Identifier: HGNC group 665
